resistance to chemicals: abnormal (2-hydroxyanthraquinone)
Candida albicans SC5314, Candida Genome Database phenotype annotations

Parent terms: is a resistance to chemicals: abnormal

Genes whose perturbation gives this phenotype (1):
- ADH1 (Adh1p): null, homozygous diploid, classical genetics, null mutation attenuates the inhibition of biofilms by HAQ PMID:41761399; overexpression, homozygous diploid, classical genetics, overexpression  exacerbates the inhibition of biofilms by HAQ PMID:41761399
